Organism: Danio rerio
Source: ZFIN single-gene phenotypes, by affected structure or process
Aspect: zebrafish anatomy
Further genes annotated only to more specific terms: 885

Genes whose perturbation gives this phenotype (21):
- atp1a1a.1 (ATPase Na+/K+ transporting subunit alpha 1a, tandem duplicate 1): (inverted) atp1a1a.1<m883/m883> ZDB-PUB-060503-2
- ctcf (CCCTC-binding factor (zinc finger protein)): (decreased amount) ctcf<upo370/upo370> ZDB-PUB-210915-2
- fsi: (inverted) fsi<u28> ZDB-PUB-060503-2
- gdf3 (growth differentiation factor 3): (decreased amount) gdf3<a164/+> (AB/TL) ZDB-PUB-171117-8; (decreased amount) gdf3<a165/+> (AB/TL) ZDB-PUB-171117-8
- irf6 (interferon regulatory factor 6): (detached from yolk) irf6<zf2064> (TU) ZDB-PUB-170926-2
- mib1 (MIB E3 ubiquitin protein ligase 1): (absent) mib1<ta52b/ta52b> ZDB-PUB-150725-7
- nrg1 (neuregulin 1): (decreased amount) nrg1<ihb534/ihb534> ZDB-PUB-230724-43
- pabpc1a (poly(A) binding protein, cytoplasmic 1a): (decreased amount) AB + MO1-pabpc1a ZDB-PUB-190811-3
- ret (ret proto-oncogene receptor tyrosine kinase): (decreased amount) ret<ihb309/ihb309> ZDB-PUB-230724-43
- rnf25 (ring finger protein 25): (decreased amount) rnf25<zf761/zf761> (AB) ZDB-PUB-160324-2
- smyd1b (SET and MYND domain containing 1b): (increased distribution) smyd1b<tm123a/tm123a> ZDB-PUB-250126-2
- taf1 (TAF1 RNA polymerase II, TATA box binding protein (TBP)-associated factor): (decreased amount) taf1<stl456/stl456> ZDB-PUB-231002-109
- trappc11 (trafficking protein particle complex subunit 11): (increased amount) AB + MO1-trappc11 ZDB-PUB-230226-32
- unm_ta89: (inverted) unm_ta89<ta89> ZDB-PUB-060503-2
- unm_tg22g: (inverted) unm_tg22g<tg22g> ZDB-PUB-060503-2
- unm_tj266a: (inverted) unm_tj266a<tj266a> ZDB-PUB-060503-2
- unm_tk56f: (inverted) unm_tk56f<tk56f> ZDB-PUB-060503-2
- unm_tn20b: (inverted) unm_tn20b<tn20b> ZDB-PUB-060503-2
- unm_ts276c: (inverted) unm_ts276c<ts276c> ZDB-PUB-060503-2
- unm_tu228c: (inverted) unm_tu228c<tu228c> ZDB-PUB-060503-2
- ybx1 (Y box binding protein 1): (decreased amount) AB + MO3-ybx1 ZDB-PUB-190811-3

Phenotype: embryonic structure
Anatomical structure that is part of the embryo and is comprised of portions of tissue or cells.
Identifier: ZFA:0001105
Synonyms: embryonic structures
Parent terms: is a anatomical structure; part of whole organism
Child terms with annotated genes: Kupffer's vesicle (238); epiblast (7); forerunner cell group (55); hatching gland (19); margin (39); otic vesicle (363); polster (16); proneural cluster (1); shield (43); tail bud (288); EVL (33); yolk syncytial layer (75); germ ring (76); hypoblast (27); liver primordium (12); pancreas primordium (15); presumptive cephalic mesoderm (1); presumptive telencephalon (6); presumptive diencephalon (1); DEL (17); presumptive structure (44); blastodisc (50); blastoderm (63); presumptive rhombomere 2 (1); presumptive rhombomere 6 (1); presumptive rhombomere 5 (5); presumptive rhombomere 4 (3); presumptive rhombomere 3 (7); presumptive floor plate (1); neurogenic placode (78); pancreatic bud (41); pectoral fin field (4); swim bladder bud (2)
